Organism: Candida dubliniensis CD36
Source: Gene Ontology annotations
Aspect: biological process
Evidence codes: IEA electronic annotation

Genes annotated directly (2):
- CDC6 (AAA family ATPase): acts upstream of or within, IEA
- CDC7 (serine/threonine protein kinase): acts upstream of or within, IEA

GO term: positive regulation of DNA replication initiation
Any process that activates or increases the frequency, rate or extent of DNA replication initiation involved in mitotic DNA replication.
Identifier: GO:1903468
Synonyms: positive regulation of DNA replication initiation involved in mitotic cell cycle DNA replication; up regulation of DNA replication initiation involved in mitotic cell cycle DNA replication; up regulation of DNA replication initiation involved in mitotic DNA replication; up-regulation of DNA replication initiation involved in mitotic cell cycle DNA replication; up-regulation of DNA replication initiation involved in mitotic DNA replication; upregulation of DNA replication initiation involved in mitotic cell cycle DNA replication
Parent terms: is a positive regulation of DNA-templated DNA replication initiation; is a positive regulation of mitotic cell cycle DNA replication; is a regulation of mitotic DNA replication initiation
Regulates: positively regulates mitotic DNA replication initiation
